Organism: Mus musculus
Source: miEAA, GO Annotations indirect mature

microRNAs (7):
- mmu-miR-223-3p
- mmu-miR-693-3p
- mmu-miR-362-5p
- mmu-miR-208a-5p
- mmu-miR-340-5p
- mmu-miR-425-5p
- mmu-miR-219a-5p

microRNA set: BBSome binding (GO:0062063)
